# histone H3T11 kinase activity

Organism: Mus musculus
Source: Gene Ontology annotations
Aspect: molecular function
Evidence codes: IBA biological aspect of ancestor; IDA direct assay; IEA electronic annotation; ISO sequence orthology; ISS sequence or structural similarity

Catalysis of the reaction: histone H3-threonine (position 11) + ATP = histone H3-phosphothreonine (position 11) + ADP. This reaction is the addition of a phosphate group to the threonine residue at position 11 of histone H3.

Genes annotated directly (3):
- Chek1 (checkpoint kinase 1): enables, IDA PMID:18243098; IBA; IEA; ISO
- Pkm (pyruvate kinase, muscle): enables, ISO; ISS
- Pkn1 (protein kinase N1): enables, ISS; IEA; ISO

Shown not to apply (1):
- Pkm : enables, ISS

Identifier: GO:0035402
Synonyms: histone H3-T11 kinase activity; histone kinase activity (H3-T11 specific); histone threonine kinase activity (H3-T11 specific); histone-threonine kinase activity (H3-T11 specific)
Parent terms: is a protein serine/threonine kinase activity; is a histone H3 kinase activity
